GO term: nuclear receptor-mediated corticosteroid signaling pathway
Species: Sus scrofa
Database: Gene Ontology annotations
Description: A nuclear receptor-mediated signaling pathway initiated by a corticosteroid binding to an intracellular receptor of the nuclear receptor protein family, and ending with regulation of a downstream cellular process, e.g. transcription.
Identifier: GO:0031958
Synonyms: intracellular corticosteroid receptor signaling pathway
Parent terms: is a nuclear receptor-mediated steroid hormone signaling pathway
Child terms with annotated genes: nuclear receptor-mediated glucocorticoid signaling pathway (3)
Aspect: biological process
Evidence codes: IEA electronic annotation

Genes annotated directly (1):
- NR3C1 (nuclear receptor subfamily 3 group C member 1): involved in, IEA

Further genes annotated to more specific terms (2):
- NEDD4 (NEDD4 E3 ubiquitin protein ligase)
- YWHAH (tyrosine 3-monooxygenase/tryptophan 5-monooxygenase activation protein eta)
